Organism: Homo sapiens
Source: miEAA, miRWalk GO mature

microRNAs (11):
hsa-miR-103a-3p hsa-miR-16-5p hsa-miR-183-5p hsa-miR-186-5p hsa-miR-192-5p hsa-miR-196a-5p hsa-miR-215-5p hsa-miR-615-3p hsa-miR-877-3p hsa-miR-877-5p hsa-miR-98-5p

microRNA set: GO0014732 skeletal muscle atrophy
